GO term: negative regulation of neuroinflammatory response
Species: Homo sapiens
Database: Gene Ontology annotations
Description: Any process that stops, prevents or reduces the frequency, rate or extent of neuroinflammatory response.
Identifier: GO:0150079
Parent terms: is a negative regulation of inflammatory response; is a regulation of neuroinflammatory response
Regulates: negatively regulates neuroinflammatory response
Child terms with annotated genes: negative regulation of astrocyte activation (5); negative regulation of microglial cell activation (8)
Aspect: biological process
Evidence codes: IBA biological aspect of ancestor; IC inferred by curator; IDA direct assay; IEA electronic annotation; IGI genetic interaction; IMP mutant phenotype; ISS sequence or structural similarity

Genes annotated directly (11):
- NR1D1 (nuclear receptor subfamily 1 group D member 1): involved in, ISS; IEA
- IL4 (interleukin 4): involved in, IC
- CD200R1 (CD200 receptor 1): involved in, ISS (occurs in central nervous system)
- CD200 (CD200 molecule): involved in, ISS (occurs in nervous system); ISS (occurs in central nervous system); IBA
- MT-RNR2 (mitochondrially encoded 16S RNA): involved in, IDA PMID:23277413
- MIR26A1 (microRNA 26a-1): involved in, ISS (occurs in spinal cord; occurs in brain) PMID:25362566
- SBNO1 (strawberry notch homolog 1): involved in, ISS
- IGF1 (insulin like growth factor 1): involved in, IGI with RNAcentral:URS000034B6F5_9606 (occurs in microglial cell) PMID:27277332
- MIR195 (microRNA 195): involved in, ISS PMID:30497184
- TNFRSF1B (TNF receptor superfamily member 1B): involved in, ISS (occurs in oligodendrocyte precursor cell; occurs in oligodendrocyte); IBA; IEA
- TREM2 (triggering receptor expressed on myeloid cells 2): involved in, IMP (occurs in mature microglial cell) PMID:32514138; ISS (occurs in mature microglial cell); ISS (occurs in striatum); ISS (happens during cellular response to glucose stimulus; happens during cellular response to hypoxia; occurs in mature microglial cell); 1 more

Complexes and other annotated entities (1):
- hsa-miR-124-3p: involved in, ISS (occurs in outer nuclear layer of retina)

Further genes annotated to more specific terms (9):
- SYT11 (synaptotagmin 11)
- TAFA3 (TAFA chemokine like family member 3)
- GRN (granulin precursor)
- PTPRC (protein tyrosine phosphatase receptor type C)
- LDLR (low density lipoprotein receptor)
- MIR181B1 (microRNA 181b-1)
- CX3CL1 (C-X3-C motif chemokine ligand 1)
- CST7 (cystatin F)
- MIR181C (microRNA 181c)
